Organism: Mus musculus
Source: miEAA, Cellular miRNAome Highly expressed mature

microRNAs (11):
mmu-miR-100-5p, mmu-miR-10b-5p, mmu-miR-143-3p, mmu-miR-125b-5p, mmu-miR-127-3p, mmu-miR-26a-5p, mmu-let-7c-5p, mmu-miR-21a-5p, mmu-miR-27a-3p, mmu-miR-22-3p, mmu-let-7f-5p

microRNA set: Highly expressed in Dermal papilla cell
